GO term: apyrase activity
Species: Canis lupus familiaris
Database: Gene Ontology annotations
Description: Catalysis of the reaction: a ribonucleoside 5'-triphosphate + 2 H2O = a ribonucleoside 5'-phosphate + 2 phosphate. This reaction consists of two distinct successive phosphate-releasing steps, with NDPs as intermediates. Apyrases are active against both di- and triphosphate nucleotides (NDPs and NTPs) and hydrolyze NTPs to nucleotide monophosphates (NMPs).
Identifier: GO:0004050
Parent terms: is a pyrophosphatase activity
Aspect: molecular function
Evidence codes: IEA electronic annotation

Genes annotated directly: enables, IEA (4):
- ENTPD1 (ectonucleoside triphosphate diphosphohydrolase 1)
- ENTPD2 (ectonucleoside triphosphate diphosphohydrolase 2)
- ENTPD3 (ectonucleoside triphosphate diphosphohydrolase 3)
- ENTPD8 (ectonucleoside triphosphate diphosphohydrolase 8)
